# GNB2L1

Organism: Homo sapiens
Source: miEAA, NPInter mature

microRNAs (99):
hsa-miR-1204, hsa-miR-346, hsa-miR-1263, hsa-miR-9-3p, hsa-miR-485-3p, hsa-miR-106b-3p, hsa-miR-3167, hsa-miR-296-3p, hsa-miR-16-1-3p, hsa-miR-760, hsa-miR-381-3p, hsa-miR-5688, hsa-miR-25-3p, hsa-miR-195-3p, hsa-miR-140-3p, hsa-miR-519d-3p, hsa-miR-127-5p, hsa-miR-103a-2-5p, hsa-miR-494-3p, hsa-miR-668-3p, hsa-miR-363-5p, hsa-miR-365b-3p, hsa-miR-495-3p, hsa-miR-10b-3p, hsa-miR-299-3p,
hsa-miR-146b-5p, hsa-miR-328-3p, hsa-miR-423-5p, hsa-miR-4306, hsa-miR-212-5p, hsa-miR-132-3p, hsa-miR-6884-5p, hsa-miR-1226-3p, hsa-miR-184, hsa-miR-145-3p, hsa-miR-545-3p, hsa-miR-490-3p, hsa-miR-93-3p, hsa-miR-6866-3p, hsa-miR-326, hsa-miR-10a-3p, hsa-miR-7153-5p, hsa-miR-506-3p, hsa-miR-223-3p, hsa-miR-214-5p, hsa-miR-92a-1-5p, hsa-miR-34c-5p, hsa-miR-15b-5p, hsa-miR-151a-3p, hsa-miR-1180-3p,
hsa-miR-449a, hsa-miR-330-3p, hsa-miR-146a-3p, hsa-miR-151b, hsa-miR-503-3p, hsa-miR-876-5p, hsa-miR-539-3p, hsa-miR-323b-3p, hsa-miR-6835-3p, hsa-miR-185-3p, hsa-miR-15b-3p, hsa-miR-532-3p, hsa-miR-424-5p, hsa-miR-15a-3p, hsa-miR-23b-3p, hsa-miR-367-3p, hsa-miR-183-3p, hsa-miR-135b-5p, hsa-miR-106a-3p, hsa-miR-30c-2-3p, hsa-miR-192-3p, hsa-miR-575, hsa-miR-29b-2-5p, hsa-miR-324-3p, hsa-miR-744-3p,
hsa-miR-526b-3p, hsa-miR-591, hsa-miR-20b-3p, hsa-miR-449b-3p, hsa-miR-4644, hsa-miR-365a-3p, hsa-miR-188-3p, hsa-miR-139-3p, hsa-miR-486-3p, hsa-miR-497-3p, hsa-miR-362-5p, hsa-miR-4328, hsa-miR-382-5p, hsa-miR-133b, hsa-miR-221-3p, hsa-miR-329-3p, hsa-miR-409-5p, hsa-miR-34a-3p, hsa-miR-877-3p, hsa-miR-29a-5p, hsa-miR-300, hsa-miR-186-3p, hsa-miR-1205, hsa-miR-92b-3p
